Organism: Homo sapiens
Source: GenCC gene-disease validity submissions

Genes (1):
- RPL10 (ribosomal protein L10): supportive (x-linked, Orphanet) PMID:25316788

Disease: X-linked microcephaly-growth retardation-prognathism-cryptorchidism syndrome
Identifier: MONDO:0018569
